Organism: Homo sapiens
Source: ChEA3 tissue library, ovary
Content: genes co-expressed with the factor in samples of this tissue

Co-expressed genes (300):
CHCHD4P3, ARSFP1, RP11-536C10.10, WWP1P1, ASS1P12, RP11-756P10.3, KRT16P4, RP1-281H8.3, CTC-543D15.1, OR7E105P, PHB1P19, RP11-325M4.2, RP11-1360M22.10, RP11-478L17.1, RP11-552O4.2, CTD-2014N11.1, CTSL3P, OR5J1P, RAD17P1, RP11-14J7.7, UCMA, AC092646.2, SRP68P2, SLX9P1, RANP7,
RPS3AP24, ANXA2P1, RP11-90H3.2, AP000925.2, MYMK, RP11-84O12.2, CFAP53, RP11-146N23.1, UBE2NP1, RP3-341D10.1, RP11-297L17.6, RP11-346J10.3, PTGES3P4, RAP1AP, RP11-2J18.1, RP11-130L8.3, CTA-440B3.1, USP17L27, USP17L28, USP17L29, USP17L30, USP17L5, PSAT1P1, NAPSA, AC115115.4,
AC027612.1, RPL21P43, RP4-562J12.1, RP11-334A14.2, PHB1P8, FKBP4P1, TREML1, LAPTM4BP1, OR13E1P, RPS24P6, AC026271.5, TCEAL2, SRL, RPL23AP21, IGLV2-34, AP000721.4, TPT1P13, RP11-154P18.2, RP11-363H12.1, R3HDM2, RP11-530A18.1, RTL5, SYF2P2, RP11-411B10.4, RP4-635A23.4,
RP11-451O13.1, NUDT10, RP11-643G16.4, RP11-445P17.5, CTD-3105H18.18, RPS4XP10, AP1B1P1, USP17L12, RP11-382N13.3, SLC25A6P5, C5orf46, BANF1P3, ALG1L8P, RP11-10G12.2, OR56A4, CFAP144, AC012501.3, NCR2, RP11-175P19.2, RP11-411B10.8, VN1R108P, WDR82P2, ENPP7P6, KIR2DS5, RP11-262D11.2,
KRT8P29, NT5CP1, LRRC37A15P, RPL31P12, KCNK7, AC013470.8, NUFIP1P1, SLC6A4, ATP5F1AP10, CCT6P4, RASGEF1A, OSTN, PMS2P9, RP11-140L24.4, MOXD1, OR2K2, LUC7L2, NIPA2P1, WDR45, BRD7P2, PA2G4P4, ARAP1, RP11-124L9.6, RP11-864N7.2, PLS3,
GLUD1P2, GUCA1B, RTN3P1, HMGB3P14, RP11-165H4.2, PTMAP3, MCHR2, FAM161B, FTH1P10, IFT54, NPM1P19, FTLP6, KCTD9P4, BSND, RP11-673E1.3, KRTAP5-7, IGLV1-50, RP11-340I6.6, IL9R, LYPD8, TAF5L, VWC2L, WASF3, MAIP1, RP11-2H8.3,
AC007325.3, AC023491.1, RPL21P17, AC010980.2, ACTBP7, ZNF491, PRR13P5, RP11-131J4.12, RP1-76C18.1, CCT6P2, RP1-276J11.3, NKG7, AC090602.2, RP11-92K2.2, PRPF38B, HMGB1P26, RP11-321E2.7, RP11-568G11.4, AC012493.1, OR4A1P, RP11-126F18.2, RP4-792G4.3, RP11-395G17.1, AC092570.1, OR5AC4P,
AC113404.1, OR2H5P, IGHV3-57, ELOCP2, TAAR4P, OR4Q1P, RP11-338N12.1, OSBPL9P2, RP11-378I6.2, CTC-232H10.1, RP1-290I10.2, RP5-1025A1.2, NCAPGP2, RP11-885B4.2, PTP4A1P6, UGT1A13P, SUCLA2P3, EZHIP, RP11-423E7.1, TERF2IP, RP11-21I4.2, IGHV3OR16-6, AC078899.3, ALMS1P1, RP11-123C21.3,
AC009474.1, RP11-359H3.1, RPS4XP19, YAP1P1, GPR35, RP11-728C8.1, VENTXP4, RP11-745I13.1, TSNAXIP1, FBXO36P1, KRT18P37, RP11-244K5.6, RPL5P20, MANSC4, C19orf67, MTND6P19, KRT8P4, RP11-428P16.3, CERCAM, EIF5AP2, MTND1P35, AC025263.3, AC092155.1, HPS4, VIRMA,
KLF2P1, RPS7P9, VPS26AP1, SSX4, SSX4B, AC103563.7, IPO7P1, LCA5L, RPL21P122, LEPR, ST13P15, NPM1P27, MTMR7, SIRT1, VCX3B, GS1-165B14.2, CTD-3092A11.1, SLC39A6, ZNF90P1, PRDX3P4, RP11-386I23.1, RP5-837I24.1, RP11-1223D19.2, METTL21EP, RP11-674I16.1,
RPEL1, VNN3P, BX842568.2, RP11-480G7.2, NPM1P33, HINT2P1, OR10G7, RP11-445O16.2, PXT1, ST13P10, PABPC1L2A, ZNF790, RP11-339A11.1, HDAC1P2, RP11-685B14.1, MRPL45P1, KB-1572G7.4, STX2, FMN2, RPL7AP56, SRSF11, FBXO24, RP11-88E18.1, MAGOH2P, POTEA,
RP11-123M21.2, RP11-203L2.3, KB-1396H2.2, YWHAZP6, RPS4XP13, CD1A, SNX18P2, GPATCH1, FAM90A17, RP11-347H15.2, KCNAB3, RPL7P37, AC008686.1, RPL7P38, STMND1, CTD-2528L19.4, RP11-154D3.1, PMS2P10, HSPB2-C11orf52, CAP1P2, RP11-159D12.5, ANKRD50, ANKDD1A, TRAV4, MYL12BP1

Transcription factor: EN1 (engrailed homeobox 1)
